eosinophil fate commitment
Gallus gallus, Gene Ontology annotations

The process in which the developmental fate of a cell becomes restricted such that it will develop into a eosinophil cell. A eosinophil is any of the immature or mature forms of a granular leukocyte with a nucleus that usually has two lobes connected by one or more slender threads of chromatin, and cytoplasm containing coarse, round granules that are uniform in size and which can be stained by the dye eosin.

Identifier: GO:0035854
Synonyms: eosinophil cell fate commitment
Parent terms: is a cell fate commitment; part of eosinophil differentiation
Aspect: biological process
Evidence codes: IEA electronic annotation

Genes annotated directly (1):
- GATA2 (GATA binding protein 2): involved in, IEA
